Set: COV362
Species: Homo sapiens
Database: Harmonizome dataset CCLE Cell Line Gene CNV Profiles
Description: cell line derived from ovary (Cancer Cell Line Encyclopedia)
Set type: cell line
Association: gene-cell line associations by copy number variation of gene across cell lines
Measurement: copy number variation by microarray

High copy number (1091):
LINC00189, BACH1, USP16, CCT8, MAP3K7CL, LTN1, HEMK2, RWDD2B, GRIK1-AS2, GRIK1, LOC100506122, MARK2P9, NUDT9P1, MARCHF5, CEP55, LINC00502, RPP30, ANKRD1, HTR7, HHEX, IDE, KIF11, FLJ37201, KIF20B, MIR107,
PANK1, LOC100506085, AADAT, MFAP3L, NEK1, HPF1, CLCN3, ANXA10, CBR4, DDX60L, DDX60, PALLD, SLC16A12, IFIT5, IFIT1, IFIT1B, LIPM, LIPN, LIPF, LIPK, ANKRD22, SPOCK3, TACC2, TLL1, HSP90AA6P,
TNKS2, PPP1R3C, FGFBP3, PCGF5, CYP26A1, CYP26C1, EXOC6, BTAF1, CPEB3, MYOF, LGI1, APELA, FAM218A, TMEM192, TRIM60, TRIM61, PIPSL, GK3, MSMO1, MIR578, RBP4, PDE6C, FFAR4, LIPJ, RNLS,
GHITM, GPR15LG, RGR, LRIT2, LRIT1, LINC00858, MIR346, SH3RF1, CFL1P1, KLLN, MIR4679-1, MIR4679-2, MIR4678, IFIT3, IFIT2, MINPP1, FAS-AS1, FAS, ACTA2, LIPA, NOC3L, PLCE1-AS1, TBC1D12, PLCE1, STAMBPL1,
TMA16, NPY1R, NPY5R, TKTL2, SMIM31, HECTD2, HECTD2-AS1, CH25H, FRA10AC1, SLC35G1, FAM245A, CDHR1, OPN4, GLUD1, SNCG, ADIRF, MMRN2, DNAJA4, SKIC8, GRID1-AS1, DMBT1, ATAD1, GOLGA6L9, RPS17, KCTD6,
ACOX2, MAML1, CANX, PDHB, MRNIP, SQSTM1, LTC4S, MIR1229, MGAT4B, RPP14, ABHD6, DNASE1L3, PXK, FAM107A, FAM3D, ANP32CP, NAF1, CPE, KLHL2, UBE2Q2P2, TBC1D9B, SESTD1, CFAP20DC, DNAAF10, PNO1,
CCSER2, WAPL, AGAP11, BMPR1A, FAM25A, LDB3, BMP10, ARHGAP25, PROKR1, PAPSS2, OR2Y1, FAM168B, PLEKHB2, MEIS1-AS3, MIR4778, LINC00847, HEIH, ZFP62, MGAT1, TRMT112, CCDC88B, PRDX5, MIR1237, RPS6KA4, PTCH1,
KCNK4, CATSPERZ, ESRRA, GPR137, PPP3R1, CNRIP1, PLEK, RNF130, MAPK9, MIR340, RASGEF1C, GFPT2, SCGB3A1, CNOT6, FLT4, C1D, ETAA1, FBXO48, TRPT1, FERMT3, FLRT1, GKN2, BTNL8, CCDC190, HSD17B7,
NUDT22, VEGFB, DNAJC4, FKBP2, PPP1R14B, BAD, PLCB3, LOC644838, SLC22A12, SLC22A11, MRPL16, OR10V2P, ARHGEF4, MIR4638, TRIM41, STX3, TRIM52, OR10V1, SNORD96A, SNORD95, RACK1, MARCHF1, RASGRP2, GRID1, STIP1,
DDR2, RGS4, LINC00309, CBY3, ADAMTS1, LINC00113, ADAMTS5, MIR4759, LINC00314, LINC00161, NUF2, BTNL9, BTNL3, NRXN2, OSBP, PATL1, PYGM, SF1, SERTAD2, MEN1, MAP4K2, LOC339807, APLF, MACROD1, PTPRN2,
LGALSL, MIR4434, AFTPH, UGP2, VPS54, MDH1, DBIL5P2, COX8A, OR2V2, TRIM7, TENM4, KLHL41, BBS5, FASTKD1, SLC12A7, LOC100132215, OTX1, TMEM17, SLC1A4, LOC400958, FSHB, CEP68, ACTR2, CDC42BPG, ANKAR,
MIR192, MIR194-2, WDPCP, CCAR1, SPATA46, MIR556, MIR4654, KCNA4, DUSP12, OSGEPL1, ORMDL1, PMS1, ASNSD1, SLC40A1, ARRDC4, RAB1A, SRSF7, GALM, OR2V1, NOS1AP, MIR4276, HMGB2, SAP30, HAND2, HAND2-AS1,
SCRG1, HPGD, CCDC150, LOC100130452, ADAM29, NARS2, CEP44, FBXO8, GALNT7, CYYR1, INPP1, GLS, NEMP2, CFAP210, PHOSPHO2, PPIG, CERS6-AS1, DHRS9, CERS6, MFSD6, OLFML2B, SPRED2, ARL14EP, FCRLB, MIR4774,
FCRLA, GPHA2, PPP2R5B, EHD1, LINC00290, SH2D1B, C1orf226, UHMK1, UAP1, EHBP1, CD2BP2, PPP1R2B, SGCD, C2orf66, WDR75, AKAP19, NUTM2A, GLRA3, STAT1, PGAP1, STK39, GTF3C3, STK17B, MSTN, FAM161A,
CCT4, NABP1, STAT4, MEIS1, SPC25, G6PC2, NOSTRIN, ABCB11, FAT1, HIBCH, B3GNT2, MIR5192, TIMD4, ARL2, MPPED2, HAVCR1, HAVCR2, SNX15, ARL2-SNX15, SAC3D1, NAALADL1, ATG2A, MAJIN, BATF2, TM7SF2,
MRPL49, ZNHIT2, FAU, CDCA5, VPS51, ZFPL1, CATSPERH, SYVN1, COMMD1, COL3A1, MIR3606, MIR1245A, MIR1245B, CAPN1, SPDYC, LSM11, THG1L, SOX30, NIPAL4, LINC00869, CAVIN2, PCGEM1, UFSP2, LRP2BP, ANKRD37,
PDLIM3, CFAP96, CCDC110, FSTL5, DCDC1, H2BC18, PBX1, DNAH7, SPATA4, SPCS3, EIF3M, NUTM2D, TLR3, OTUB1, NAB1, LRP2, MGC45800, RCN1, PAX6, GARIN3, MED7, ITK, IMMP1L, CYFIP2, FNDC9,
SLC22A20P, MIR4300, ELP4, SLED1, PRCP, ACSL1, MIR3945, LOC731424, DNAJC24, DIRC1, FAM27C, MIR3129, STOX2, TBC1D10B, USP35, C5orf52, TMEFF2, CLINT1, SLC39A10, MOB4, HSPD1, HSPE1-MOB4, HSPE1, COQ10B, SF3B1,
ADAM19, WT1-AS, KLHL23, PHOSPHO2-KLHL23, HECW2, AGA, ASB5, WDR17, NEIL3, MYO1B, FAM181B, GAB2, CCDC90B, MIR4490, EED, GABRA6, CWC22, GABRB2, MIR1305, RGS5, PAX6-AS1, AAMDC, RSF1, TRIM64B, LOC728175,
PCF11, ANKRD42, SNORA70E, RAB30-DT, DDIAS, LINC01093, HELT, MIR1258, SEPTIN1, MYL11, ZNF771, VRK2, NUDCD2, CCNG1, KCTD21, KCTD14, CASP3, ALG8, NDUFC2-KCTD14, NDUFC2, THRSP, INTS4, CENPU, RFTN2, TENM3,
MIR548AL, WT1, TMEM135, SORBS2, TRAPPC11, RWDD4, SSB, METTL5, CLDN22, CLDN24, FLJ38576, LOC389247, ING2, MIR4489, RELA, CDKN2AIP, MTNR1A, SIPA1, MIR4690, VEGFC, PCNX3, MIR4437, NOX4, CCDC89, CREBZF,
TMEM126A, TMEM126B, CCDC83, PICALM, CCDC73, PRRG4, WWC2-AS2, CIBAR1P2, ADRA1B, CCNJL, LINC01124, SP5, FABP6, TTC1, LOC285629, PELI1, PWWP2A, UBTFL1, HIKESHI, TFPI, C1QTNF2, F11, COL5A2, ZNF454, AACSP1,
ZFP2, GRM6, ZNF879, ZNF354C, TYR, BCL11A, IL12B, UBLCP1, LOC285627, RAB30, SLC25A45, TIGD3, PEX13, DPF2, CFAP97, SLC25A4, RPL31P11, ZBED8, SLU7, MIR3142, PTTG1, MIR146A, ZNF48, GABRG2, HMMR,
KLKB1, CYP4V2, MAT2B, ANKRD44, IRF2, DEMA1, LOC339803, SANBR, FZD4, LOC100506368, OR7E2P, PRSS23, FANCL, SNX25, GAD1, GORASP2, DCAF17, METTL8, UBR3, F11-AS1, MIR4432, FOLH1B, TRIM77, RNF145, HSPA6,
DCTD, MIR561, LOC339975, NAALAD2, CHORDC1, ENPP6, NEUROD1, ITGA4, LOC285626, CTSO, CCDC85A, NUP35, DUSP19, CCDC81, SNORA70B, DNAJC10, FRZB, NCKAP1, GRM5-AS1, RAB38, PPP1R1C, ITPRID2, POLA2, CDC42EP2, REL-DT,
REL, PAPOLG, PUS10, LINC01122, PTPRJ, SPMIP2, ATP10B, MIR3688-1, MIR3688-2, RAPGEF2, AHSA2P, FRMD8, QSER1, TLK1, ZNF804A, CYBRD1, GABRA1, MYO3B, RUFY1, FCGR2A, SYTL2, TRIML2, ZFP42, ZNF354B, TRIML1,
EBF1, CALCRL, HNRNPH1, MAP3K11, FCGR3A, CTSC, PDE1A, GRM5, LMO2, SNX32, OVOL1, ATF6, MUS81, CFL1, CTSW, EFEMP2, CCDC85B, FIBP, FOSL1, C11orf91, CD59, GPM6A, LINC01304, ZSWIM2, WWC2,
ZNRD2, ZNRD2-DT, FAM89B, NEAT1, RNASEH2C, KAT5, USP34, DEPDC7, SLC25A12, DYNC1I2, DUSP21, LINC01281, LINC01115, FAM149A, CERKL, MIR708, MIR5579, KCNK7, EHBP1L1, FBXO3, ALKAL2, ACP1, TMEM18, AP5B1, C11orf68,
DRAP1, PXDN, MIR612, UBE2E3, FAM110C, NAT10, SH3YL1, CSTF3-DT, KIAA1549L, SART1, GULP1, METAP1D, DIPK2B, OTC, TRIM49C, CHRNA1, ALLC, CST6, BANF1, EIF1AD, CATSPER1, ME3, FRG1, MYT1L-AS1, CAPRIN1,
TPO, CAT, FAM171B, HAT1, FKBP7, PJVK, ABTB2, PRKRA, TTN, TTN-AS1, CCDC141, HSP90AA4P, TSGA10IP, LINC00294, TCP11L1, CSTF3, FSIP2, RNASEH1-DT, RPS7, COLEC11, DLX1, DLX2, ITGA6, ADAMTS2, FUNDC1,
MAOB, NDP, LINC01249, GPR82, GPR34, RPGR, KRABD4, WIPF1, ZC3H15, RAG1, RAG2, IFTAP, MID1IP1, TRAF6, MYT1L, RAPGEF4-AS1, ELF5, LTBP3, PLEKHA3, RBM45, RNASEH1, ADI1, TRAPPC12, OSBPL6, CHN1,
HIPK3, MAOA, PPP1R2C, NYX, PDK1, SPATA31J1, LOC100132831, MIR933, ATP5MC3, GPR155, GAL3ST3, SF3B2, COMMD9, HLA-H, LNPK, EVX2, HSPA7, HOXD13, LINC01116, MIR1246, PRR5L, EFR3A, SCYL1, IFT70A, IFT70B,
ITGAV, ATF2, DDX3X, USP9X, CASK, MALAT1, OC90, HHLA1, NUDT11, MAGED1, EFHC2, ZNF674-AS1, CHST7, MPC1L, MED14, ATP6AP2, CXorf38, BCOR, LOC439994, EHF, SYP, SLC38A5, GPKOW, PRAF2, WDR45,
FTSJ1, PLP2, PRICKLE3, TFE3, CCDC120, GRIPAP1, KCND1, OTUD5, PORCN, SCRN3, CIRSR, SP9, LINC01305, SP3, FCGR2C, UXT, UXT-AS1, CXXC1P1, FCGR3B, MIR3973, HOXD9, HOXD12, HOXD10, HOXD11, RAPGEF4,
MTX2, MIR548M, TAF9B, HOXD4, HOXD1, HOXD3, MIR10B, HAGLR, HOXD8, HOXD-AS2, HPYR1, KLC2, RAB1B, NUDT10, BMP15, GSPT2, XAGE5, LINC01545, RP2, ZNF674, SLC9A7, KDM6A, CD248, LDLRAD3, FRG2,
NR3C2, CDCA7, GAGE5, GAGE4, GAGE13, GAGE8, PAGE1, FOXP3, PPP1R3F, GAGE7, DGKK, GAGE12I, GAGE12J, GAGE12F, PQBP1, GAGE2D, TIMM17B, ERAS, GAGE2E, GAGE2A, GAGE2B, GAGE2C, PIM2, SLC35A2, PCSK1N,
MAGIX, GAGE12C, EBP, GAGE1, GAGE6, WDR13, GLOD5, TBC1D25, WAS, GAGE12H, GAGE12B, GAGE12D, GAGE12E, GAGE12G, RBM3, SUV39H1, OLA1, CFP, ELK1, GPR174, P2RY10, ITM2A, MIR4328, TBX22, CYSLTR1,
LPAR4, RTL3, TENT5D, YIF1A, TMEM151A, CNIH2, PDE11A, PACS1, SPANXN5, TIMP1, MIR4769, ARAF, ZNF41, KCNQ3, SLC29A2, RIN1, B3GNT1, BRMS1, DSG1, MAP3K20-AS1, FJX1, TRIM44, LRRC4C, HDAC6, SSX5,
CCNB3, AKAP4, GATA1, CCDC22, ZNF182, MAP3K20, MIR1343, HNRNPA3, LOC100130691, MIR3128, NFE2L2, APIP, PGK1, AGPS, DNAAF11, ASAP1-IT1, XAGE3, RGN, ZNF157, SNORA11C, LIPT2, JADE3, SYN1, PPME1, ZNF81,
CACNA1F, PAGE4, SHROOM4, MIR139, PDE2A, CD44, TMEM71, SLA, PHF20L1, PDHX, SH3BGRL, HMGN5, PRIMPOL, PLEKHB1, COA4, MRPL48, RELT, PAAF1, ASAP1-IT2, MIR5194, RBM10, NDUFB11, UBA1, INE1, USP11,
CDK16, TSPYL2, GPR173, RIBC1, HSD17B10, KDM5C, SMC1A, MRPL11, NPAS4, MAGT1, ATP7A, PGAM4, COX7B, KCNE3, MIR502, MIR188, MIR501, MIR532, MIR362, MIR500A, MIR500B, MIR660, USP27X-DT, USP27X, ZNF630,
ARAP1, TG, PAMR1, SLC1A2, TPBGL, EIPR1, BRWD3, SNTG2, RAB6A, P2RY6, P2RY2, ASAP1, DNAJB13, PGM2L1, MIR4696, SSX7, SSX8P, POLD3, MIR221, MIR222, IQSEC2, ATRX, SSX3, SSX1, NEU3,
CLCN5, ARRB1, MIR326, UCP2, UCP3, ZDHHC24, CCDC87, LINC01060, LOC642236, C2CD3, RBM4B, TGIF2LX, FCGR2B, FAM168A, CTSF, ACTN3, ARHGEF17, RBM4, RBM14-RBM4, CCS, CHRDL2, RBM14, MIRLET7F2, MIR98, TSPAN7,
FGF16, EMSY, LRRC32, PHOX2A, FOLR2, INPPL1, OR2AT4, BBS1, CLPB, PELI3, XRRA1, RNF169, SPTBN2, STARD10, MIR4692, ATG16L2

Low copy number (1050):
KLK2, TBC1D16, SPANXC, TTYH2, RCAN3AS, RALGAPA1, LDOC1, E2F8, PNPLA5, RCAN3, PLAT, MLLT10P1, FRG1BP, FOXD4, DCDC2, OR5E1P, LOC283299, ZNG1A, GALNTL5, PIAS2, CAP2, ENOX1, DOCK8-AS1, LOC100272216, GTF2H2C,
GTF2H2C_2, GUSBP3, TMCO4, MDGA2, COBL, KSR2, SMOC1, CLDN14, QTGAL, DMRT1, DMRT2, DMRT3, HADHB, SELENOI, HADHA, GAREM2, ADGRF3, IGSF10, DRC1, CENPO, PTRHD1, LOC152225, PFN4, TP53I3, FKBP1B,
ITSN2, SF3B6, MIR5186, WDCP, MFSD2B, OTOF, RHOB, FAM228A, CSMD2, OR2L13, RAB10, KIF3C, RPL35A, DRC9, LMLN, ANKRD18DP, GDF7, KANK1, ADCY3, FAM228B, BDH1, APOB, MIR1301, DTNB, NCOA1,
FYTTD1, PXN-AS1, PXN, PLA2G1B, SIRT4, LDAH, BICDL1, RPLP0, RAB35, ATP13A4, DOCK8, UBXN2A, MIR922, PUM2, POMC, DNAJC27, SLC22A23, ASXL2, LOC645949, LRCH3, MSI1, MIR1178, PRKAB1, RB1, MIR4498,
RAB5IF, MYL9, SLA2, TGIF2-RAB5IF, TGIF2, HRK, MIR4472-2, LOC220729, MIR4471, PABPC1, RUBCN, COX6A1, TRIAP1, GATC, SRSF9, SNX31, DYNLL1, NRAV, RFC5, PEBP1, DSN1, CAV3, POP1, ATP6V1C1, ATAD2B,
KLF10, MIR5680, RRM2B, MAP1LC3B2, LINC00173, UBR5, AZIN1, MIR548A3, ZNF706, NACA4P, SLEAR, DNMT3A, EFR3B, COX6C, ANKRD46, FBXO43, POLR2K, HNF1A-AS1, YWHAZ, HNF1A, ERICH5, ACADS, MIR4700, UNC119B, MLEC,
POP5, WSB2, RNF10, VSIG10, SUDS3, NDRG3, HSPB8, RPL30, SNORA72, RIDA, MTDH, DCSTAMP, FBXO21, ZNF84, SPRING1, ZNF140, DLGAP4, CAMKK2, RAD18, RNF19A, SPAG1, SSUH2, OASL, MIR620, CABP1,
COQ5, TMEM233, NOS1, LINC00312, MIR4749, PTOV1, KCNS2, MIR3151, DCAF13, BAALC-AS2, GCN1, RNFT2, MIR4751, TSPYL5, MTERF3, LAPTM4B, LRP12, ODF1, SPPL3, P2RX4, CCDC60, SNORA49, MTCL2, FAM86B2, LOC100130238,
EP400P1, DDX51, GALNT9, NOC4L, CNTN4, LINC00934, OXTR, VSTM1, PTOV1-AS1, NIPAL2, BAALC-AS1, SLC25A32, TFPT, TBC1D17, MIR4750, TARM1, UQCRB, SIGLEC16, LRCOL1, MIR875, MIR599, LOC100500773, CFAP418, PLEKHF2, FBXW8,
ANAPC5, TTI1, P2RX7, LOC100287792, RGS22, DNAJC27-AS1, C12orf43, VIRMA, RCN3, TMEM86B, TLDC2, TCTN2, OSR2, PPP6R1, HSPBP1, BRSK1, FBRSL1, ADM5, CPT1C, MIR5088, PRMT1, BCL2L12, IRF3, FUZ, MED25,
SNRNP35, RILPL1, MIR3908, NOSIP, PRRG2, TMED2, DDX55, RILPL2, PRPF31, CNOT3, LENG1, PNKP, KMT5A, SCAF1, MATN2, RRAS, TSEN34, BAALC, PRR12, CTHRC1, AKT1S1, OSCAR, NDUFA3, ADIG, MIR372,
MIR373, MIR371B, MIR371A, MIR516B1, MIR518A2, MIR517C, MIR522, MIR521-1, MIR519A1, MIR527, MIR520H, MIR516A1, MIR518E, ZNF10, LILRB5, SAMHD1, NDUFAF6, TP53INP1, INTS8, CCNE2, SNORA71C, SNORA71B, SNORA71A, SNORA71E, SNORA60,
SNHG17, SNHG11, SNORA71D, RALGAPB, EP400, SFSWAP, MMP17, RPRD1B, PUS1, CACNG6, TGM2, BPI, MROH8, VSTM2L, LINC00489, WDR7, MED13L, IZUMO2, PTPRH, FCGRT, SNAR-D, SNAR-B2, SNAR-B1, RAN, SSC5D,
SBK2, SBK3, ZNF628, NAT14, SHISA7, ISOC2, ZNF865, ZNF524, ZNF579, FIZ1, TMEM150B, IL11, KMT5C, COX6B2, GARIN5B, TMEM190, LILRB1, LILRA2, LILRA1, LILRP2, MIR150, SNORD32A, SNORD34, SNORD33, RPL13A,
RPS11, SNORD35A, SNORD35B, MORN3, ZNF26, HNRNPA0, MLXIP, TSKS, AP2A1, MIR4304, ARL6IP4, OGFOD2, HNRNPA1P10, TMC4, MBOAT7, CDK2AP1, MTRFR, ZNF473, EIF2B1, KIAA1755, PTDSS1, ADAM11, NCR1, P2RX2, SIGLEC11,
NLRP12, ZNF284, MIR520E, MIR519E, MIR515-1, MIR515-2, MIR523, MIR525, MIR520C, MIR520A, MIR521-2, MIR519D, MIR526A1, MIR524, MIR520F, MIR517A, MIR520B, MIR518C, MIR518B, MIR518F, MIR526B, MIR1283-1, MIR519C, MIR518D, LAIR2,
MIR518A1, MIR1283-2, MIR519B, KIR3DX1, MIR516B2, MIR526A2, LAIR1, MIR516A2, MIR519A2, LILRA4, CDC42EP5, LENG9, TTYH1, LENG8, LOC100288748, ESRP1, DPY19L4, LINC01298, MIR3150B, MIR3150A, ULK1, ATF5, RPN2, MANBAL, GHRH,
NNAT, BLCAP, CTNNBL1, UBE2S, KCNC3, NAPSB, MYH14, EPS8L1, DNAAF3, PPP1R12C, SYT5, ATP6V0A2, SDC2, LRRC4B, ASPDH, JOSD2, EMC10, NR1H2, POLD1, GARIN5A, SPIB, NAPSA, SYT3, STX2, ZNF605,
SACK1D, MYADM, PPP1R16B, KIF5C, RPL28, TMEM238, LILRB2, ORAI1, MIR4752, DIABLO, B3GNT4, VPS33A, LMCD1, PITPNM2, LOC100507091, MPHOSPH9, ZNF268, FZD6, CD300LG, SOST, DUSP3, CFAP97D1, MIR1323, MIR498, MIR512-2,
MIR512-1, ARHGAP6, SLC32A1, ACTR5, FCAR, ZNF45, PSMD9, LOC100379224, ZNF225, ZNF155, ZNF221, ZNF224, ZNF230, ZNF234, ZNF112, ZNF235, MIR517B, MIR520G, MIR520D, SETD1B, LINC01089, FLT3LG, PIH1D1, ALDH16A1, RNF34,
ZNF285, CACNG8, MIR935, SRC, ZNF222, ZNF223, CACNG7, B9D2, EXOSC5, TMEM91, BCKDHA, TGFB1, RBM12B-AS1, RBM12B, TMEM67, TNNI3, MIA-RAB4B, RAB4B-EGLN2, EGLN2, SNRPA, RAB4B, MIA, MYBPC2, DHX35, CPQ,
DPYS, FSBP, IL31, EPC2, PPY, MPP2, RSPH6A, FAM215A, LILRB4, APOE, TOMM40, NECTIN2, BCL3, CEACAM16, KLHL3, MIR874, BCL7A, DHX8, ETV4, MIR4531, CEACAM19, SBNO1, LYPD6, GTF2H3, MPP3,
DKFZP434J0226, DBF4B, IGFL2, MEOX1, NLRP7, TMEM101, NAGS, DPRX, LOC100505715, HPD, ZNF226, ZNF227, ZNF233, IGSF23, ZNF180, LILRA5, ZNF229, CLIP1-AS1, DKKL1, CLIP1, SLC17A7, GFY, PTH2, KIR2DL3, RHOF,
KCNG2, NME7, LBP, FBXO46, MIR642B, MIR642A, HIP1R, HCAR3, HCAR1, DENR, CCDC62, LINC01257, DMWD, DMPK, CLEC11A, CYP2A13, AXL, B3GNT8, ERICH4, DMAC2, CYP2S1, LOC339568, GEM, CIBAR1, RPS9,
PDP1, MIR378D2, NUMBL, COQ8B, CYP2B7P, ACTMAP, C19orf81, TMEM160, LRRC43, RAI14, PABPC1P2, ZNF428, SRRM5, ZNF576, CADM4, ABCB9, PYY, TMEM120B, GDF6, CIT, CBLC, TRAPPC6A, APOC4-APOC2, RELB, CLASRP,
APOC4, APOC1, GEMIN7, APOC1P1, ZNF296, PPP1R37, BCAM, APOC2, BLOC1S3, EXOC3L2, SYMPK, NANOS2, FOXA3, MIR2117, ZNF473CR, ITGA2B, IRF2BP1, MYPOP, LYPD4, DMRTC2, ARHGEF1, RPS19, CD79A, RABAC1, ATP1A3,
IGFL1, IGFL3, HDAC5, G6PC3, RBL1, MIR320E, FKRP, STRN4, SLC1A5, MEIOC, CCDC43, LSM12, ARHGAP40, ZNF404, PSG3, EMILIN3, LPIN3, BHLHE40, PGAM5, ANKRD20A5P, KLHL29, CD37, TEAD2, KASH5, ZCCHC8,
GPR4, GIPR, SNRPD2, QPCTL, MIR330, EML2-AS1, EML2, UBTF, LOC388553, SIX5, MIR548D1, MIR548AA1, ZNF808, TMUB2, ATXN7L3, VPS37B, ASB16-AS1, FZD10, FZD10-AS1, HCAR2, ASB16, SRRM4, LOC284379, SHANK1, HNRNPUL1,
CCDC97, LINC02906, ZNF813, TNNT1, CCDC92, SDC1, ITPKC, ZNF331, ZC3H4, CEACAM8, NPAS1, ARHGAP35, NAPG, KCNN4, IRGC, SMG9, LYPD5, ETHE1, LYPD3, ZNF575, PHLDB3, VAPA, GPR32, SNORD88C, PLAUR,
IRGQ, PINLYP, LRRN1, MIR3156-2, CLPTM1, PSG8, RSRC2, GP6, ZNF137P, IGFL4, NKPD1, CEACAM22P, NOVA2, PVR, MAFB, PNMA8B, PNMA8A, CEACAM6, CEACAM3, ARL4D, GRIK5, ZNF574, PRKD2, PTGIR, DACT3,
GNG8, DACT3-AS1, MIR4790, SNAR-E, CIDEA, EDEM1, CNTN4-AS2, HROB, CEACAM7, AP2S1, ZNF283, BHLHE40-AS1, PLCG1, BIRC8, FAM90A27P, VN1R4, CXADRP3, ZNF845, FZD2, KDM2B, CYP4F35P, ZNF347, MIR4324, CEP76, CHMP1B,
CEACAM21, CEACAM4, TESC, SLC6A16, PTPN2, PSMG2, MIR5188, UBC, DHX37, GRN, SLC25A39, FAM171A2, ZNF701, RUNDC3A, LOC100190940, KYNU, FLJ46284, AFG3L2, TUBB6, SLC4A1, TRNT1, TYMS, CLUL1, TYMSOS, CETN1,
ADCYAP1, TWSG1, RALBP1, TXNDC2, NDUFV2, CYP2G1P, TRIQK, TPM3P9, ERCC1, POLR1G, PPM1N, PIWIL1, FOSB, RTN2, ZFPM2, ZNF534, ZNF664, DNAH10, CEACAM1, SNAR-F, CHFR, SAE1, LINC00470, POTEC, SNORD88A,
SNORD88B, ACP4, C19orf48P, KLK3, PPP1R13L, ZNF611, ZNF600, ZEB2-AS1, KNTC1, GPATCH8, RAB12, CCDC61, MIR769, PGLYRP1, CFAP251, PPP5D1P, PRG1, TEX101, MIR4526, ARL8B, CEACAM5, ZHX3, CCDC8, TOP1, USP14,
THOC1, VN1R2, ZNF665, MPPE1, SEH1L, RAD54B, ZNF321P, ZNF320, PTPRT, GSK3A, ERF, ZNF526, PRELID3A, RFLNA, SPIRE1, GOLGA3, CRBN, PPP4R1, YES1, VASP, AACS, CDH17, CIBAR1-DT, ZNF880, MIR643,
ZNF528, CXCL17, MIR3190, MIR3191, BBC3, INAFM1, MIR5190, GUSBP15, ACVR2A, TMEM277P, KLK1, LDLRAD4-AS1, ZEB2, NDC80, STK3, ZNF610, METTL4, CEACAM20, LINC00939, LOC100192426, PPP2R1A, ZNF836, MIR4323, LOC100505622, KCNJ14,
ZNF616, CYTH2, LINC00943, PPP5C, DCANP1, TIFAB, ZNF677, ZNF415, ANKLE2, RASIP1, MAMSTR, FUT1, IZUMO1, FGF21, CEP192, EIF1, GAST, TAOK3, MEIS3, ZNF519, MC5R, ZNF765, DEDD2, KRT38, LOC100505782,
ZNF578, KRT31, MC2R, EGOT, GNAL, NAPA-AS1, KPTN, PCAT19, CYP2F1, NAPA, G6PC1, ANKRD12, AARSD1, RND2, PTGES3L-AARSD1, VAT1, RPL27, IFI35, CYP2B6, PTGES3L, LRRC30, ZNF761, RABGAP1L, ZNF766, NTN5,
LOC100506990, DBP, CA11, CBX3P2, ZNF480, XRCC1, SPHK2, RPL18, ORC4, CCDC9, EMP3, TMEM143, ODAD1, ZNF114, VRK3, CARD8-AS1, SLC15A4, ERVV-2, ERVV-1, ROCK1P1, MARK4, ZNF160, CKM, CD177, CALM3,
ZNF614, ZNF432, LMTK3, CXCL14, HIF3A, MACROH2A1, LINC02900, LINC00668, KRTAP17-1, KRTAP16-1, SELENOW, TPRX1, HAP1, NOP53, SNORD23, KRT32, KRT35, KRT36, KRT17, KRT42P, KRT16, SLC8A2, OR5H15, IL5RA, ARHGAP28,
CCDC200, TMEM106A, NBR1, KRT34, KRT37, MTCL1, NBR2, HAS1, SMAD5-AS1, LOC389332, VTRNA2-1, SMAD5, APCDD1, FPR1, VPS25, WNK4, COA3, CNTD1, LINC00671, AOC4P, LECT2, ZNF541, AOC2, BECN1, AOC3,
RAMP2-AS1, RAMP2, SLC25A48, IL9, RUNDC1, PSME3, HSD17B14, BCAT2, RDH13, C5AR2, C5AR1, CNFN, LIPE, TMEM145, SYNGR4, KDELR1, SRGAP3, MIR125A, MIR99B, MIRLET7E, SPACA6, SMCHD1, NRXN3, TEX41, ZNF702P
